# Hypendymal cells, Brain

Organism: Mus musculus
Source: singleCellBase
Tissue: Brain

Markers, PMID 31551601 (4):
- Drc12 (dynein regulatory complex subunit 12)
- Rax (retina and anterior neural fold homeobox)
- Sspo (SCO-spondin)
- Ttr (transthyretin)

Papers: Single-cell transcriptomic profiling of the aging Mouse brain
